Organism: Homo sapiens
Source: ChEA3 tissue library, lung
Content: genes co-expressed with the factor in samples of this tissue

Co-expressed genes (300):
BTG1 CXCR4 ACAP1 INPP5D IKZF1 PTPN22 P2RY10 DEF6 PIM2 TCF7 FYN SYTL3 IL21R CD7 RHOH CYTIP ICOS ITK IL2RG PIK3IP1 ZFP36L2 LDLRAD4 CD96 PRDM1 ID2
RASAL3 SH2D2A CYLD PPP1R16B ARHGAP9 TENT5C PNRC1 RCSD1 SARAF FNBP1 TSC22D3 SERPINB9 CREM RASSF5 STAT5A LSP1 MAP4K1 TAP1 RGS1 RASGRP1 SNX20 CDC42SE2 ARID5A IL16 SP140
DUSP2 IL10RA SMAP2 ZNF831 DOCK10 EVI2A CD53 SAMSN1 NLRC3 IL2RB HLA-B CYFIP2 RORA P2RY8 KMT2E TRBC1 JAK3 GFI1 PTGER4 ITGB7 SLA CNOT6L FGD3 RP11-705C15.2 ADGRE5
DOCK2 LCP1 SKAP1 STAT4 CLEC2B PRKCH GNG2 PTPN7 PTK2B HLA-A MPZL3 CD48 RNF166 TNFRSF1B PTPRC ELF1 PDE4B RP11-75L1.2 IL7R MGAT4A TOMM20P2 RUNX2 BMAL1 CD69 IL18R1
LY9 TNFAIP3 CCR6 CDC14A LEPROTL1 RAB8B PSTPIP1 APBB1IP CD5 RUNX3 ISG20 PIK3R1 ARHGAP45 XCL2 CBLB GATA3 HCLS1 NFATC2 ARHGEF3 HERPUD2 IGFLR1 ARHGAP25 PRKCQ PARP8 MYO1G
CLEC2D HLA-C SOCS1 ITGA4 TERF2IP AKNA TMC8 GPR183 GBP5 MATK GPR171 ZC3HAV1 SLAMF1 DENND1C KLRK1 MEI1 SFMBT2 LCP2 CXorf65 RAC2 TRGV9 PIK3CD ITM2A ZAP70 LTB
TBC1D10C LPXN SATB1 SNAI3 TRGC1 CRTAM GBP2 CAMK4 JAML XCL1 IPCEF1 TRAF3IP3 CCDC69 CD247 IL18RAP ARAP2 ANKRD44 TANK HSH2D RP11-1094M14.8 KLRB1 CXCR6 LAX1 PLCL2 LCK
PIK3CG SELPLG NLRC5 LIMD2 BCL11B PIM1 PREX1 IL9R TRAF1 CTLA4 UBASH3A TRAT1 ICAM3 PDCD1 CORO7 IKZF3 S1PR4 WIPF1 SIDT1 IL27RA SRGN CD200R1 CD6 ARF6 SCML4
CYTH1 GPR18 STK17A CCR7 APOBEC3H CYTH4 LRRC8C CCSER2 STK10 TNFSF8 TRBC2 SAMD3 ITGAL TAGAP CD28 RP11-61L23.2 CEP85L BTN3A1 SH2D1A RGS14 DNAJB9 TRGV7 SASH3 AOAH CD37
LAG3 PPP3CC RSBN1 KLRC1 FAM78A STK17B AC125232.1 HECA STK4 EVI2B NFKB1 GYPC GPR65 MAT2B FCMR ST8SIA4 PDE3B APOBEC3G IFITM1 ARHGDIB IGHV1OR15-1 RP11-294C11.4 KIF21B JAKMIP1 CRLF3
IL12RB2 RASSF1 GVINP1 FOXO1 TNFRSF18 BATF IL23R MOB3A SP100 HBP1 NCR3 NSMCE3 ERN1 PIK3R5 NELL2 CD3E BACH2 RNF125 TOX DOCK8 SEPTIN1 FKBP11 RBPJ IRF2 MSL2
AC013264.1 MCOLN2 ELMO1 TBX21 IRF1 CORO1A ADORA2A DUSP10 TMIGD2 CASP8 CIDEB ZFYVE28 ITGB2 KLHL28 UBE2D3 SLAMF7 ADGRG5 RASA2 CD2 ADAM8 TNFRSF4 XBP1 PYHIN1 TRGC2 ARHGEF6

Transcription factor: IRF4 (interferon regulatory factor 4)
